Organism: Homo sapiens
Source: Harmonizome dataset GeneSigDB Published Gene Signatures
Set type: PubMedID
Association: gene-PubMedID associations by PubMedID of publication reporting gene signature
Measurement: association by data aggregation

Genes (72):
- ABI2 (abl interactor 2)
- AIFM2 (AIF family member 2, ferroptosis suppressor)
- ARG2 (arginase 2)
- ARGLU1 (arginine and glutamate rich 1)
- ASCL1 (achaete-scute family bHLH transcription factor 1)
- BMP8A (bone morphogenetic protein 8a)
- C1orf52 (chromosome 1 open reading frame 52)
- CEBPG (CCAAT enhancer binding protein gamma)
- CHUK (component of inhibitor of nuclear factor kappa B kinase complex)
- CSNK2A2 (casein kinase 2 alpha 2)
- DAPK3 (death associated protein kinase 3)
- DCXR (dicarbonyl and L-xylulose reductase)
- DKK1 (dickkopf Wnt signaling pathway inhibitor 1)
- DPH3 (diphthamide biosynthesis 3)
- DUSP3 (dual specificity phosphatase 3)
- DUSP5 (dual specificity phosphatase 5)
- ELAPOR2 (endosome-lysosome associated apoptosis and autophagy regulator family member 2)
- ELOVL4 (ELOVL fatty acid elongase 4)
- ETS1 (ETS proto-oncogene 1, transcription factor)
- FBXO42 (F-box protein 42)
- GIT1 (GIT ArfGAP 1)
- GPRC5A (G protein-coupled receptor class C group 5 member A)
- GPS2 (G protein pathway suppressor 2)
- H2AC19 (H2A clustered histone 19)
- HAP1 (huntingtin associated protein 1)
- IFRD1 (interferon related developmental regulator 1)
- ITGA2 (integrin subunit alpha 2)
- ITGA3 (integrin subunit alpha 3)
- JUNB (JunB proto-oncogene, AP-1 transcription factor subunit)
- KIF14 (kinesin family member 14)
- KLF6 (KLF transcription factor 6)
- KPNA6 (karyopherin subunit alpha 6)
- LARP4 (La ribonucleoprotein 4)
- LFNG (LFNG O-fucosylpeptide 3-beta-N-acetylglucosaminyltransferase)
- LMO4 (LIM domain only 4)
- MIIP (migration and invasion inhibitory protein)
- MT1E (metallothionein 1E)
- MT1H (metallothionein 1H)
- MT1X (metallothionein 1X)
- MT2A (metallothionein 2A)
- MTA1 (metastasis associated 1)
- NPAS2 (neuronal PAS domain protein 2)
- NXF1 (nuclear RNA export factor 1)
- OTUD1 (OTU deubiquitinase 1)
- PCDH1 (protocadherin 1)
- PLD2 (phospholipase D2)
- PLEKHF1 (pleckstrin homology and FYVE domain containing 1)
- PLIN2 (perilipin 2)
- PPP1R15A (protein phosphatase 1 regulatory subunit 15A)
- PTP4A1 (protein tyrosine phosphatase 4A1)
- SAT1 (spermidine/spermine N1-acetyltransferase 1)
- SDS (serine dehydratase)
- SFN (stratifin)
- SLC1A4 (solute carrier family 1 member 4)
- SLC20A1 (solute carrier family 20 member 1)
- SLC30A1 (solute carrier family 30 member 1)
- SLC35G6 (solute carrier family 35 member G6)
- SLC7A1 (solute carrier family 7 member 1)
- SLC9A1 (solute carrier family 9 member A1)
- SNX21 (sorting nexin family member 21)
- SNX25 (sorting nexin 25)
- SSR1 (signal sequence receptor subunit 1)
- TAF12 (TATA-box binding protein associated factor 12)
- TBC1D10B (TBC1 domain family member 10B)
- TMEM150A (transmembrane protein 150A)
- TMEM39A (transmembrane protein 39A)
- TRIM2 (tripartite motif containing 2)
- UBXN1 (UBX domain protein 1)
- XPOT (exportin for tRNA)
- ZFY (zinc finger protein Y-linked)
- ZNF205 (zinc finger protein 205)
- ZNF266 (zinc finger protein 266)

Gene list: 11906190-Table1a-2
Study: PMID:11906190
Link: http://genesigdb.org/genesigdb/signaturedetail.jsp?signatureId=11906190-Table1a-2
